Ventricular arrhythmia
Homo sapiens, DisGeNET, all sources

UMLS: C0085612
Class: Disease or Syndrome

Score 0.1 to 0.3 (25):
KCNQ1, LMNA, RYR2, PLN, PKP2, DSP, CAV3, TTN, SLC25A4, CACNA1C, DSC2, DTNA, GJA1, GYG1, JUP, KCNH2, KCNJ2, POLG, SCN5A, TGFB3, POLG2, RRM2B, TWNK, CDH23, TTN-AS1

Score below 0.1, mostly text-mined (151):
CASQ2, AGT, KCNE1, EDN1, HRC, SCD, AGTR1, ACE, IL1B, RBM20, ADRB1, ADRB2, CALCR, CALR, CRP, DSG2, EPHB2, HGF, HMGB1, IL6, NR3C2, MME, NGF, PDE4B, PPARG,
MAPK1, SLC6A8, TLR4, TRPV1, HCN4, TRDN, SEMA3A, KCNIP2, TRPM4, ACTB, AKT1, ANK2, ARVD3, ATM, ATP2A2, AVP, BCL2, HCN2, TSPO, CAMK2B, CAMK2G, CASP1, CD34, CHRM3, CLN3,
MAPK14, NKX2-5, CYP2D6, CYP19A1, DLD, F2R, F3, FANCC, FBN1, FLNA, FLNC, GJA5, GLP1R, GNB3, HDAC2, NRG1, HLA-C, IDS, IGF1, IL1RN, IL17A, ITGB2, KCNA2, KCNJ11, LAD1,
LAMA2, LEP, MET, MMP9, MPI, MPO, MYBPC3, MYH7, NFATC1, NPPB, NPPC, PAFAH1B1, PDE4D, PIK3CA, PIK3CB, PIK3CD, PIK3CG, PMM2, PRKAA2, RYR1, SCN10A, SGK1, SRI, SSRP1, ADAM17,
TERC, TGFB1, TGFBR2, TH, TNNI3, TNNT2, TPM1, TSC2, UCP2, YWHAE, ZNF174, SOCS1, PDE5A, CES2, TMEM11, AIP, SLC33A1, KLF4, NOS1AP, MVP, KCNE2, ABCC9, EFS, RAPGEF3, ADAMTS13,
PPRC1, SF3B1, KCNE5, CLEC4E, TET2, MARCHF1, POLR3E, MAPKAP1, TMEM43, ADM2, KCNK17, MICOS13, PPARGC1B, ASPRV1, ASXL1, COPD, CAVIN1, MIR144, MIR155, MIR30A, MIR151A, TRIM72, MIR494, LINC-ROR, PGR-AS1,
LDB3
